Organism: Homo sapiens
Source: DISEASES (Jensen lab), knowledge channel; confidence from 1 to 5

Genes annotated directly: confidence 4, UniProtKB-KW (8):
ACTC1 CITED2 GATA4 GATA6 MYH6 NKX2-5 TBX20 TLL1

Term: ICD10:Q211
